Gene group: Zinc fingers RANBP2-type (ZRANB)
Species: Homo sapiens
Database: HGNC gene groups
Description: This group represents genes encoding proteins with the zinc finger domain found in RanBP2 proteins. Ran is an evolutionary conserved member of the Ras superfamily that regulates all receptor-mediated transport between the nucleus and the cytoplasm. Ran binding protein 2 (RanBP2) is a 358kDa nucleoporin located on the cytoplasmic side of the nuclear pore complex which plays a role in nuclear protein import . RanBP2 contains multiple zinc fingers which mediate binding to RanGDP. References: PMID:21256132.
Identifier: HGNC group 89
Parent terms: subgroup of Zinc fingers

Members (25):
- MDM4 (MDM4 regulator of p53)
- RANBP2 (RAN binding protein 2)
- TAF15 (TATA-box binding protein associated factor 15)
- YAF2 (YY1 associated factor 2)
- ZRANB1 (zinc finger RANBP2-type containing 1)
- NUP153 (nucleoporin 153)
- CAPN15 (calpain 15)
- RYBP (RING1 and YY1 binding protein)
- ZRANB2 (zinc finger RANBP2-type containing 2)
- NPLOC4 (NPL4 homolog, ubiquitin recognition factor)
- RBM5 (RNA binding motif protein 5)
- TAB2 (TGF-beta activated kinase 1 (MAP3K7) binding protein 2)
- TEX13D (TEX13 family member D)
- FUS (FUS DNA/RNA binding protein)
- TEX13A (testis expressed 13A)
- ZRANB3 (zinc finger RANBP2-type containing 3)
- RBM10 (RNA binding motif protein 10)
- NEIL3 (nei like DNA glycosylase 3)
- SHARPIN (SHANK associated RH domain interactor)
- EWSR1 (EWS RNA binding protein 1)
- TAB3 (TGF-beta activated kinase 1 (MAP3K7) binding protein 3)
- TEX13C (TEX13 family member C)
- RBCK1 (RANBP2-type and C3HC4-type zinc finger containing 1)
- MDM2 (MDM2 proto-oncogene)
- RNF31 (ring finger protein 31)
